Organism: Homo sapiens
Source: Human Protein Atlas

Genes (167):
- ACER2: (cell type enhanced, 374.8 nCPM)
- ACOXL: (cell type enhanced, 119.5 nCPM)
- ADGRF1: (cell type enhanced, 303.8 nCPM)
- ADGRG6: (cell type enhanced, 110.8 nCPM)
- ALDH1A2: (cell type enhanced, 337.8 nCPM)
- ANGPTL4: (cell type enhanced, 182.6 nCPM)
- ANKFN1: (cell type enhanced, 176.7 nCPM)
- APOL4: (cell type enhanced, 18.6 nCPM)
- ARFGEF3: (cell type enhanced, 349.1 nCPM)
- ASS1: (cell type enhanced, 336.6 nCPM)
- ATOH8 (atonal bHLH transcription factor 8): (cell type enhanced, 38.0 nCPM)
- ATP8B1 (ATPase phospholipid transporting 8B1): (cell type enhanced, 660.3 nCPM)
- AZGP1: (cell type enhanced, 1114.4 nCPM)
- B3GNT3: (cell type enhanced, 51.1 nCPM)
- BACE2: (cell type enhanced, 838.8 nCPM)
- BCAS1: (cell type enhanced, 347.2 nCPM)
- BMP3: (cell type enhanced, 24.6 nCPM)
- C2orf15: (cell type enhanced, 1.8 nCPM)
- C8orf82: (cell type enhanced, 5.5 nCPM)
- CD82: (cell type enhanced, 229.7 nCPM)
- CDC42EP5: (cell type enhanced, 19.1 nCPM)
- CFB: (cell type enhanced, 5.2 nCPM)
- CP: (cell type enhanced, 369.6 nCPM)
- CPA6: (cell type enhanced, 937.5 nCPM)
- CRACR2B: (cell type enhanced, 146.3 nCPM)
- CREB3L1: (cell type enhanced, 236.2 nCPM)
- CRYBB3: (cell type enhanced, 2.6 nCPM)
- CRYM: (cell type enhanced, 30.5 nCPM)
- CXCL6: (cell type enhanced, 112.3 nCPM)
- CYP4F12: (cell type enhanced, 74.0 nCPM)
- CYP4F22: (cell type enhanced, 14.1 nCPM)
- CYP4F8: (cell type enhanced, 2.2 nCPM)
- DUSP4 (dual specificity phosphatase 4): (cell type enhanced, 200.4 nCPM)
- DUSP5: (cell type enhanced, 306.5 nCPM)
- EDN2: (cell type enhanced, 175.4 nCPM)
- EFNA1: (cell type enhanced, 256.4 nCPM)
- EGLN3: (cell type enhanced, 218.7 nCPM)
- EHF: (cell type enhanced, 802.7 nCPM)
- ELF3 (E74 like ETS transcription factor 3): (cell type enhanced, 1509.8 nCPM)
- ENSG00000282988: (cell type enhanced, 74.3 nCPM)
- ENTPD5: (cell type enhanced, 252.8 nCPM)
- EPN3: (cell type enhanced, 32.2 nCPM)
- ERBB2: (cell type enhanced, 178.9 nCPM)
- ERN2 (endoplasmic reticulum to nucleus signaling 2): (cell type enhanced, 153.3 nCPM)
- ERP27: (cell type enhanced, 44.8 nCPM)
- ETV3L: (cell type enhanced, 1.8 nCPM)
- FA2H: (cell type enhanced, 256.6 nCPM)
- FBP1: (cell type enhanced, 456.7 nCPM)
- FOXA1: (cell type enhanced, 164.0 nCPM)
- FOXQ1: (cell type enhanced, 193.1 nCPM)
- GATA2: (cell type enhanced, 279.7 nCPM)
- GDF15: (cell type enhanced, 1044.5 nCPM)
- GDF7: (cell type enhanced, 28.4 nCPM)
- GGT6: (cell type enhanced, 67.2 nCPM)
- GNA14: (cell type enhanced, 157.3 nCPM)
- GNL3: (cell type enhanced, 248.7 nCPM)
- GNPTAB: (cell type enhanced, 521.6 nCPM)
- GPRC5A: (cell type enhanced, 847.4 nCPM)
- GRB7 (growth factor receptor bound protein 7): (cell type enhanced, 121.3 nCPM)
- GSC: (cell type enhanced, 2.7 nCPM)
- H2BC18 (H2B clustered histone 18): (cell type enhanced, 81.7 nCPM)
- H2BC5: (cell type enhanced, 449.9 nCPM)
- H2BC6: (cell type enhanced, 72.4 nCPM)
- H4C8: (cell type enhanced, 63.4 nCPM)
- HES1 (hes family bHLH transcription factor 1): (cell type enhanced, 1127.0 nCPM)
- HOXA10: (cell type enhanced, 1.4 nCPM)
- HOXA11: (cell type enhanced, 18.4 nCPM)
- HOXA13: (cell type enhanced, 44.5 nCPM)
- HOXA5: (cell type enhanced, 1.1 nCPM)
- HOXA6: (cell type enhanced, 1.9 nCPM)
- HOXA9: (cell type enhanced, 38.2 nCPM)
- HOXB13: (cell type enhanced, 25.4 nCPM)
- HOXD10: (cell type enhanced, 27.5 nCPM)
- HOXD11: (cell type enhanced, 7.6 nCPM)
- HOXD13: (cell type enhanced, 16.5 nCPM)
- HPGD: (cell type enhanced, 638.1 nCPM)
- HS3ST5: (cell type enhanced, 107.9 nCPM)
- HSD17B13: (cell type enhanced, 68.0 nCPM)
- HTR1D: (cell type enhanced, 5.2 nCPM)
- ID1: (cell type enhanced, 1685.4 nCPM)
- INSC: (cell type enhanced, 29.9 nCPM)
- ISL2: (cell type enhanced, 7.5 nCPM)
- ITGB6: (cell type enhanced, 152.4 nCPM)
- LCN2: (cell type enhanced, 6844.9 nCPM)
- LXN: (cell type enhanced, 249.5 nCPM)
- LYPD6B: (cell type enhanced, 493.6 nCPM)
- MALL: (cell type enhanced, 22.8 nCPM)
- MEIS2 (Meis homeobox 2): (cell type enhanced, 906.4 nCPM)
- MLPH: (cell type enhanced, 230.1 nCPM)
- MMEL1: (cell type enhanced, 4.1 nCPM)
- MUC1: (cell type enhanced, 93.2 nCPM)
- MUC20: (cell type enhanced, 10.9 nCPM)
- MUC4 (mucin 4, cell surface associated): (cell type enhanced, 6.7 nCPM)
- NPDC1: (cell type enhanced, 42.2 nCPM)
- NRARP: (cell type enhanced, 178.0 nCPM)
- ODF2L: (cell type enhanced, 371.0 nCPM)
- OLFM4: (cell type enhanced, 5605.8 nCPM)
- OSR1: (cell type enhanced, 18.2 nCPM)
- PCDH8: (cell type enhanced, 7.9 nCPM)
- PEX11A: (cell type enhanced, 57.0 nCPM)
- PI15: (cell type enhanced, 56.8 nCPM)
- PIGR: (cell type enhanced, 2770.1 nCPM)
- PIM3: (cell type enhanced, 352.4 nCPM)
- PLA2G10: (cell type enhanced, 31.3 nCPM)
- PLPP2: (cell type enhanced, 175.2 nCPM)
- POF1B: (cell type enhanced, 115.8 nCPM)
- PPARG: (cell type enhanced, 766.8 nCPM)
- PPP1R1B: (cell type enhanced, 451.0 nCPM)
- PRAC2: (cell type enhanced, 15.0 nCPM)
- PRKCI: (cell type enhanced, 360.9 nCPM)
- PSCA: (group enriched, 3521.6 nCPM)
- PYROXD2: (cell type enhanced, 30.0 nCPM)
- RAB15 (RAB15, member RAS oncogene family): (cell type enhanced, 45.5 nCPM)
- RARRES1 (retinoic acid receptor responder 1): (cell type enhanced, 3433.9 nCPM)
- REN: (cell type enhanced, 23.2 nCPM)
- RHOV: (cell type enhanced, 236.0 nCPM)
- RNF39: (cell type enhanced, 2.2 nCPM)
- ROBO1: (cell type enhanced, 945.3 nCPM)
- S100P: (cell type enhanced, 3278.5 nCPM)
- SCGB3A1: (group enriched, 13118.9 nCPM)
- SCUBE2: (cell type enhanced, 207.2 nCPM)
- SEMG1: (cell type enhanced, 1.8 nCPM)
- SEMG2: (cell type enhanced, 1.4 nCPM)
- SERPINB11: (cell type enhanced, 150.9 nCPM)
- SHROOM1: (cell type enhanced, 134.4 nCPM)
- SLC10A5: (cell type enhanced, 2.7 nCPM)
- SLC17A8: (cell type enhanced, 11.1 nCPM)
- SLC39A6: (cell type enhanced, 181.0 nCPM)
- SLC44A4: (cell type enhanced, 28.8 nCPM)
- SLC46A2: (cell type enhanced, 29.8 nCPM)
- SLITRK6 (SLIT and NTRK like family member 6): (cell type enhanced, 38.5 nCPM)
- SMIM31: (cell type enhanced, 71.7 nCPM)
- SNCG (synuclein gamma): (cell type enhanced, 655.8 nCPM)
- SOX9: (cell type enhanced, 229.5 nCPM)
- SPIRE2: (cell type enhanced, 140.8 nCPM)
- SPTSSB: (cell type enhanced, 129.8 nCPM)
- SRD5A2: (cell type enhanced, 144.0 nCPM)
- SRPX2: (cell type enhanced, 94.7 nCPM)
- SSH3: (cell type enhanced, 58.0 nCPM)
- STEAP1 (STEAP family member 1): (cell type enhanced, 78.8 nCPM)
- STYK1: (cell type enhanced, 64.9 nCPM)
- TBX3: (cell type enhanced, 337.0 nCPM)
- TBX6: (cell type enhanced, 9.3 nCPM)
- TCIM: (cell type enhanced, 453.1 nCPM)
- TLR5: (cell type enhanced, 47.7 nCPM)
- TMC1: (cell type enhanced, 99.6 nCPM)
- TMEM238: (cell type enhanced, 166.8 nCPM)
- TMEM45B: (cell type enhanced, 185.9 nCPM)
- TMPRSS2: (cell type enhanced, 497.6 nCPM)
- TNFAIP2: (cell type enhanced, 230.3 nCPM)
- TNFRSF21: (cell type enhanced, 338.6 nCPM)
- TNFSF10 (TNF superfamily member 10): (cell type enhanced, 398.7 nCPM)
- TNFSF15: (cell type enhanced, 74.4 nCPM)
- TOB1: (cell type enhanced, 622.2 nCPM)
- TRIM31: (cell type enhanced, 21.3 nCPM)
- TRPM8: (group enriched, 104.9 nCPM)
- TTC6: (cell type enhanced, 237.3 nCPM)
- UPK1A: (cell type enhanced, 187.1 nCPM)
- UQCC5: (cell type enhanced, 242.2 nCPM)
- VIPR1: (cell type enhanced, 49.4 nCPM)
- VSIG2: (cell type enhanced, 292.8 nCPM)
- VTCN1: (cell type enhanced, 117.7 nCPM)
- WNT5A: (cell type enhanced, 206.1 nCPM)
- WNT5B: (cell type enhanced, 310.9 nCPM)
- WNT7B (Wnt family member 7B): (cell type enhanced, 52.2 nCPM)
- ZFP36L1: (cell type enhanced, 2355.0 nCPM)
- ZNF552: (cell type enhanced, 221.0 nCPM)

Gene class: Elevated expression in Prostatic club cells (cell type)
